Organism: Gallus gallus
Source: Gene Ontology annotations
Aspect: molecular function
Evidence codes: IBA biological aspect of ancestor; IEA electronic annotation; ISS sequence or structural similarity

Genes annotated directly (4):
- ATP6V1A (ATPase H+ transporting V1 subunit A): contributes to, IBA | enables, IEA; ISS
- ATP6V1C2 (ATPase H+ transporting V1 subunit C2): enables, IEA; IBA
- ATP6V1E1 (ATPase H+ transporting V1 subunit E1): enables, IEA; IBA
- ATP6V1C1 (ATPase H+ transporting V1 subunit C1): enables, IEA; IBA

Genes annotated directly: contributes to, IBA | enables, IEA (8):
ATP6V0A4, TCIRG1, LOC776719, ATP6V0A2, ATP6V0D2, ATP6V0D1, ATP6V1D, ATP6V0A1

Genes annotated directly: enables, IEA (8):
ATP6V1G3, ATP6V0B, ATP5B, ATP6V1B2, ATP6V0C, ATP6V1G1, ATP6V1H, ATP6V0E1

GO term: proton-transporting ATPase activity, rotational mechanism
Enables the transfer of protons from one side of a membrane to the other by a rotational mechanism according to the reaction: ATP + H2O + 4 H+(in) => ADP + phosphate + 5 H+(out).
Identifier: GO:0046961
Synonyms: hydrogen ion transporting ATPase activity, rotational mechanism
Parent terms: is a proton transmembrane transporter activity; is a ATPase-coupled monoatomic cation transmembrane transporter activity; is a ATPase activity, coupled to transmembrane movement of ions, rotational mechanism
